RP11-1149O23.2
Homo sapiens, miEAA, NPInter mature

microRNAs (13):
hsa-miR-141-3p, hsa-miR-6835-3p, hsa-miR-381-3p, hsa-miR-543, hsa-miR-139-3p, hsa-miR-200a-5p, hsa-miR-582-3p, hsa-miR-3167, hsa-miR-539-3p, hsa-miR-300, hsa-miR-876-5p, hsa-miR-377-3p, hsa-miR-323a-3p
